# pneumophila

Organism: Homo sapiens
Source: Harmonizome dataset GeneRIF Biological Term Annotations
Set type: biological term
Association: gene-biological term associations from literature-supported statements describing functions of genes
Measurement: association by literature curation

Genes (22):
- CASP3 (caspase 3)
- COL4A1 (collagen type IV alpha 1 chain)
- DEFB103A (defensin beta 103A)
- DEFB4A (defensin beta 4A)
- EEF1A1 (eukaryotic translation elongation factor 1 alpha 1)
- GABARAPL2 (GABA type A receptor associated protein like 2)
- HMGB1 (high mobility group box 1)
- IFNB1 (interferon beta 1)
- IL6 (interleukin 6)
- NFKB1 (nuclear factor kappa B subunit 1)
- PARVB (parvin beta)
- PPBP (pro-platelet basic protein)
- RAB1A (RAB1A, member RAS oncogene family)
- RAB1B (RAB1B, member RAS oncogene family)
- RAB6A (RAB6A, member RAS oncogene family)
- RELA (RELA proto-oncogene, NF-kB subunit)
- SFTPA1 (surfactant protein A1)
- SFTPD (surfactant protein D)
- TLR2 (toll like receptor 2)
- TLR4 (toll like receptor 4)
- TLR5 (toll like receptor 5)
- TNF (tumor necrosis factor)
